# hypoxanthine DNA N-glycosylase activity

Organism: Candida parapsilosis CDC317
Source: Gene Ontology annotations
Aspect: molecular function
Evidence codes: IEA electronic annotation

DNA N-glycosylase activity acting on deaminated adenine (hypoxanthine).

Genes annotated directly (1):
- CPAR2_206120 (uncharacterized protein): enables, IEA

Identifier: GO:0097507
Parent terms: is a deaminated base DNA N-glycosylase activity
